Disease: Myopathy
Species: Homo sapiens
Database: DisGeNET, curated associations
UMLS: C0026848
Class: Disease or Syndrome

Associated genes (30):
- TTN (titin): score 0.50; CTD; 1 papers
- SLCO1B1 (solute carrier organic anion transporter family member 1B1): score 0.50; CTD; 5 papers
- CPT2 (carnitine palmitoyltransferase 2): score 0.44; CTD; 1 papers
- GFPT1 (glutamine--fructose-6-phosphate transaminase 1): score 0.42; CTD; 1 papers
- PYGM (glycogen phosphorylase, muscle associated): score 0.42; CTD; 1 papers
- PYROXD1 (pyridine nucleotide-disulphide oxidoreductase domain 1): score 0.41; GENOMICS_ENGLAND; 1 papers
- NR4A2 (nuclear receptor subfamily 4 group A member 2): score 0.40; CTD; 1 papers
- RAPSN (receptor associated protein of the synapse): score 0.40; CTD; 1 papers
- MEGF10 (multiple EGF like domains 10): score 0.40; CTD; 1 papers
- COL4A1 (collagen type IV alpha 1 chain): score 0.37; GENOMICS_ENGLAND; 1 papers
- HMGCR (3-hydroxy-3-methylglutaryl-CoA reductase): score 0.37; CTD; 1 papers
- IL1B (interleukin 1 beta): score 0.32; CTD; 1 papers
- AMPD1 (adenosine monophosphate deaminase 1): score 0.31; CTD; 2 papers
- CSF3 (colony stimulating factor 3): score 0.31; CTD; 1 papers
- SMAD4 (SMAD family member 4): score 0.31; CTD; 1 papers
- MAOA (monoamine oxidase A): score 0.31; CTD; 1 papers
- PPARA (peroxisome proliferator activated receptor alpha): score 0.31; CTD; 1 papers
- TGFB1 (transforming growth factor beta 1): score 0.31; CTD; 1 papers
- TNNI2 (troponin I2, fast skeletal type): score 0.31; CTD; 1 papers
- MICU1 (mitochondrial calcium uptake 1): score 0.31; CTD; 1 papers
- CRPPA (CDP-L-ribitol pyrophosphorylase A): score 0.31; CTD; 1 papers
- ALB (albumin): score 0.30; CTD; 1 papers
- ARG1 (arginase 1): score 0.30; CTD; 1 papers
- CTSB (cathepsin B): score 0.30; CTD; 1 papers
- FABP3 (fatty acid binding protein 3): score 0.30; CTD; 1 papers
- HINT1 (histidine triad nucleotide binding protein 1): score 0.30; CTD; 1 papers
- HTR7 (5-hydroxytryptamine receptor 7): score 0.30; CTD; 1 papers
- INS (insulin): score 0.30; CTD; 1 papers
- HTR3B (5-hydroxytryptamine receptor 3B): score 0.30; CTD; 1 papers
- EIF2AK4 (eukaryotic translation initiation factor 2 alpha kinase 4): score 0.30; CTD; 1 papers
